Organism: Homo sapiens
Source: DisGeNET, all sources
Class: Disease or Syndrome

Score 0.3 or more (1):
- TLR5 (toll like receptor 5)

Score below 0.1, mostly text-mined (64):
- PRMT1 (protein arginine methyltransferase 1)
- PDE7A (phosphodiesterase 7A)
- TNF (tumor necrosis factor)
- SLC46A1 (solute carrier family 46 member 1)
- CYCSP51 (CYCS pseudogene 51)
- IFNG (interferon gamma)
- IL1B (interleukin 1 beta)
- IL10 (interleukin 10)
- IL18 (interleukin 18)
- TLR1 (toll like receptor 1)
- TLR4 (toll like receptor 4)
- CASP1 (caspase 1)
- HSPD1 (heat shock protein family D (Hsp60) member 1)
- TLR2 (toll like receptor 2)
- NLRC4 (NLR family CARD domain containing 4)
- NLRP3 (NLR family pyrin domain containing 3)
- ABCA4 (ATP binding cassette subfamily A member 4)
- AMBP (alpha-1-microglobulin/bikunin precursor)
- ARG1 (arginase 1)
- STS (steroid sulfatase)
- CALR (calreticulin)
- CASP6 (caspase 6)
- CD14 (CD14 molecule)
- CPOX (coproporphyrinogen oxidase)
- CRP (C-reactive protein)
- CSF2 (colony stimulating factor 2)
- CX3CR1 (C-X3-C motif chemokine receptor 1)
- DECR1 (2,4-dienoyl-CoA reductase 1)
- EMP1 (epithelial membrane protein 1)
- HLA-DQA1 (major histocompatibility complex, class II, DQ alpha 1)
- HLA-DRB1 (major histocompatibility complex, class II, DR beta 1)
- HMGB1 (high mobility group box 1)
- HRC (histidine rich calcium binding protein)
- IFNA1 (interferon alpha 1)
- IFNA13 (interferon alpha 13)
- IL1A (interleukin 1 alpha)
- IL4 (interleukin 4)
- IL6 (interleukin 6)
- CXCL8 (C-X-C motif chemokine ligand 8)
- IL17A (interleukin 17A)
- LTA (lymphotoxin alpha)
- KITLG (KIT ligand)
- GNE (glucosamine (UDP-N-acetyl)-2-epimerase/N-acetylmannosamine kinase)
- POMC (proopiomelanocortin)
- PTPN6 (protein tyrosine phosphatase non-receptor type 6)
- SELL (selectin L)
- SLC11A1 (solute carrier family 11 member 1)
- TNFSF4 (TNF superfamily member 4)
- TXNRD1 (thioredoxin reductase 1)
- VWF (von Willebrand factor)
- HSD17B6 (hydroxysteroid 17-beta dehydrogenase 6)
- ABCG2 (ATP binding cassette subfamily G member 2 (JR blood group))
- IL24 (interleukin 24)
- ADAMTS13 (ADAM metallopeptidase with thrombospondin type 1 motif 13)
- PYCARD (PYD and CARD domain containing)
- IL23A (interleukin 23 subunit alpha)
- TREM1 (triggering receptor expressed on myeloid cells 1)
- RHOF (ras homolog family member F, filopodia associated)
- NOD2 (nucleotide binding oligomerization domain containing 2)
- NBEAL1 (neurobeachin like 1)
- GSDMD (gasdermin D)
- RNF34 (ring finger protein 34)
- RBM45 (RNA binding motif protein 45)
- BIRC6-AS1 (BIRC6 antisense RNA 1)

Disease: Melioidosis
UMLS: C0025229
